NSMCE1-DT
Homo sapiens, Enrichr library lncHUB lncRNA Co-Expression

Set type: genes whose expression correlates most with the named gene across public RNA-seq samples
Resource: https://amp.pharm.mssm.edu/lnchub/

Genes (100):
ABHD11, ANKRD13C-DT, ANKS3, ARIH2OS, C10orf143, C11orf71, C2orf92, C3orf62, CATSPER2, CCDC191, CCDC24, CCDC30, CCDC57, CFAP69, CFAP70, CLHC1, COQ4, COQ7, D2HGDH, DALRD3, DET1, DNAJC30, DNAJC4, DUSP28, EIF4EBP3,
EME2, ENDOV, ERMARD, EXD3, FAAH, FBXL8, FMC1, GTF2IRD2, HEMK1, HEXD, INCA1, ING5, INO80B-WBP1, INO80E, KAT8, KLHDC9, LEKR1, LRRC37A3, LRRC75B, METTL25B, METTL3, MORN1, MSH5-SAPCD1, MTERF2, NEIL1,
NICN1, NME3, NPIPB2, NPIPB6, NPIPB7, NPRL2, NPRL3, NSMCE1, PCED1A, PHKG2, PIGH, PJVK, PLA2G6, PNPLA7, PPP1R3E, PTGR2, RABEP2, RSRP1, RUSF1, SAPCD1, SGF29, SH2B1, SLC2A11, SLC5A2, STKLD1,
THTPA, TMEM42, TMEM80, TRIM52, TRMT10B, TRPT1, TSGA10, TTLL3, WBP1, WDR27, WDR5B, ZC3H6, ZNF19, ZNF500, ZNF577, ZNF688, ZNF717, ZNF747, ZNF76, ZNF763, ZNF782, ZNF785, ZNF789, ZNF862, ZNF891
